NAD-dependent histone decrotonylase activity (GO:0160012)
Rattus norvegicus, miEAA, GO Annotations indirect mature

microRNAs (6):
rno-miR-200a-3p, rno-miR-138-5p, rno-miR-34a-5p, rno-miR-9a-5p, rno-miR-140-5p, rno-miR-93-5p
